Organism: Homo sapiens
Source: Harmonizome dataset HMDB Metabolites of Enzymes
Set type: metabolite
Association: protein-metabolite associations by manual literature curation
Measurement: association by literature curation

Genes (34):
- APOA1 (apolipoprotein A1)
- MGLL (monoglyceride lipase)
- LIPE (lipase E, hormone sensitive type)
- PNLIPRP1 (pancreatic lipase related protein 1)
- CPT1A (carnitine palmitoyltransferase 1A)
- SLC27A1 (solute carrier family 27 member 1)
- MOGAT1 (monoacylglycerol O-acyltransferase 1)
- CES1 (carboxylesterase 1)
- MOGAT3 (monoacylglycerol O-acyltransferase 3)
- LIPC (lipase C, hepatic type)
- PNLIP (pancreatic lipase)
- PNPLA3 (patatin like domain 3, 1-acylglycerol-3-phosphate O-acyltransferase)
- PNPLA4 (patatin like domain 4, phospholipase and triacylglycerol lipase)
- CD36 (CD36 molecule (CD36 blood group))
- LIPA (lipase A, lysosomal acid type)
- CEL (carboxyl ester lipase)
- LIPG (lipase G, endothelial type)
- APOB (apolipoprotein B)
- CETP (cholesteryl ester transfer protein)
- APOE (apolipoprotein E)
- MTTP (microsomal triglyceride transfer protein)
- APOA5 (apolipoprotein A5)
- MOGAT2 (monoacylglycerol O-acyltransferase 2)
- APOC3 (apolipoprotein C3)
- APOA4 (apolipoprotein A4)
- P4HB (prolyl 4-hydroxylase subunit beta)
- DGAT2 (diacylglycerol O-acyltransferase 2)
- DGAT1 (diacylglycerol O-acyltransferase 1)
- PNLIPRP2 (pancreatic lipase related protein 2 (gene/pseudogene))
- CPT2 (carnitine palmitoyltransferase 2)
- PLB1 (phospholipase B1)
- LIPF (lipase F, gastric type)
- CPT1B (carnitine palmitoyltransferase 1B)
- LPL (lipoprotein lipase)

Gene list: TG(18:1(11Z)/20:0/18:1(11Z))
Link: http://www.hmdb.ca/metabolites/HMDB49156
